Gene list: SOCIAL SCIENCE TRAITS (PLEIOTROPY) (HIPO COMPONENT 1)
Species: Homo sapiens
Database: Enrichr library GWAS Catalog 2025
Set type: genes mapped to variants associated with a trait
Resource: https://www.ebi.ac.uk/gwas

Genes (9):
ADTRP, COL19A1, EIF4G3, FARP1, FOXP2, MAML3, SDK1, SHISA9, TCF4
